Organism: Escherichia coli K-12
Source: Gene Ontology annotations
Aspect: molecular function
Evidence codes: IEA electronic annotation

Genes annotated directly (1):
- hcxB (hydroxycarboxylate dehydrogenase B): enables, IEA

GO term: (2R)-2-hydroxyacid dehydrogenase (NADP+) activity
Catalysis of the reaction: a (2R)-2-hydroxycarboxylate + NADP+ = a 2-oxocarboxylate + NADPH + H+.
Identifier: GO:0050578
Parent terms: is a oxidoreductase activity, acting on the CH-OH group of donors, NAD or NADP as acceptor; is a (2R)-oxo-acid reductase activity
